Organism: Homo sapiens
Source: Orphanet rare diseases and associated genes

Associated genes (2):
- LMNA (lamin A/C): disease-causing germline mutation(s), PMID:20301300
- ZMPSTE24 (zinc metallopeptidase STE24): disease-causing germline mutation(s), PMID:16671095

Disease: Hutchinson-Gilford progeria syndrome
Hutchinson-Gilford progeria syndrome is a rare, fatal, autosomal dominant and premature aging disease, beginning in childhood and characterized by growth reduction, failure to thrive, a typical facial appearance (prominent forehead, protuberant eyes, thin nose with a beaked tip, thin lips, micrognathia and protruding ears) and distinct dermatologic features (generalized alopecia, aged-looking skin, sclerotic and dimpled skin over the abdomen and extremities, prominent cutaneous vasculature, dyspigmentation, nail hypoplasia and loss of subcutaneous fat).
Identifier: ORPHA:740
Parent terms: is a Primary osteolysis; is a Rare developmental defect with skin/mucosae involvement; is a Progeroid syndrome; is a Premature aging; is a Laminopathy with premature aging; is a Genetic progeroid syndrome
